Organism: Homo sapiens
Source: Rat Genome Database disease ontology annotations
Evidence codes: EXP inferred from experiment; IAGP association of genotype and phenotype

Genes annotated directly (1):
- DNM1L (dynamin 1L): EXP from CTD; IAGP from ClinVar; IAGP from OMIM; 2 more

Disease: optic atrophy 5
An optic atrophy characterized by degeneration of retinal ganglion cells resulting in slowly progressive visual loss with variable onset from the first to third decades that has material basis in heterozygous of mutation in DNM1L on chromosome 12p11.21.
Identifier: DOID:0111438
Synonyms: OPA5
Parent terms: is a autosomal dominant disease; is a Hereditary Optic Atrophies
